Organism: Danio rerio
Source: Gene Ontology annotations
Aspect: molecular function
Evidence codes: IBA biological aspect of ancestor

Genes annotated directly (1):
- terf2 (telomeric repeat binding factor 2): enables, IBA

GO term: G-rich strand telomeric DNA binding
Binding to G-rich, single-stranded, telomere-associated DNA.
Identifier: GO:0098505
Parent terms: is a single-stranded telomeric DNA binding
